# arabinose-5-phosphate isomerase activity

Organism: Pseudomonas aeruginosa PAO1
Source: Gene Ontology annotations
Aspect: molecular function
Evidence codes: IEA electronic annotation

Catalysis of the reaction: D-arabinose 5-phosphate = D-ribulose 5-phosphate + 2 H+.

Genes annotated directly (1):
- PA4457 (arabinose-5-phosphate isomerase KdsD): enables, IEA

Identifier: GO:0019146
Parent terms: is a intramolecular oxidoreductase activity, interconverting aldoses and ketoses
